Organism: Homo sapiens
Source: Harmonizome dataset HMDB Metabolites of Enzymes
Set type: metabolite
Association: protein-metabolite associations by manual literature curation
Measurement: association by literature curation

Genes (77):
PLA2G2A, PLSCR1, LYPLA2, PLA2G2E, PTDSS1, ATP8B3, ATP11B, PLD1, PLD2, ATP9A, PLSCR2, PNPLA6, CHKA, PLD3, ATP8A2, LRAT, PITPNM2, ATP10A, ATP8A1, PITPNM1, SGMS2, PLD4, LPCAT1, LYPLA1, CHPT1,
PLSCR5, PCYT1A, ATP8B4, ATP10D, PITPNM3, ABCB4, PITPNB, PLA2G12B, PITPNA, PLCD3, PCTP, PEMT, MOGAT2, PLA2G10, PLA2G5, PLA2G12A, PLA2G15, PLSCR3, PLA2G4C, PLA2G2F, LPCAT2, PLSCR4, PLD6, PLA2G4D, PLA2G2D,
CEPT1, BDH1, PLA2G2C, ARFGAP1, PEBP4, PLA2G4E, PEBP1, PLA2G1B, SCGB1A1, PLB1, PLTP, PCYT1B, ATP8B1, PLA2G4A, ATP11A, PLA2G4B, APOA5, ATP10B, SGMS1, ATP8B2, CLC, PLA2G4F, PLA2G3, LPCAT3, LCAT,
ATP11C, PLA2G6

Set: PC(14:1(9Z)/15:0)
Link: http://www.hmdb.ca/metabolites/HMDB07901
